Organism: Homo sapiens
Source: ChEA3 tissue library, urinary
Content: genes co-expressed with the factor in samples of this tissue

Co-expressed genes (300):
ZNF816, TMEM260, ZNF137P, CTD-2331H12.8, ZNF518A, ZNF140, ZNF154, ZFP90, CREB1, ZNF525, GUCY2C, ZNF564, USP3, ZNF28, SLC7A4, ZNF702P, ZNF883, UHRF2P1, KIF28P, ZNF813, ZNF761, CTD-2331H12.5, ZBTB1, GOLM2, PDXDC2P,
LRRC37BP1, ZNF880, ADAM20, AC006116.20, KIF27, GS1-114I9.3, PTEN, ZNF718, ADAM20P1, SIAH1, CIBAR1, ZNF600, CSNK1G1, RP11-15H20.8, AC007875.2, ZNF468, RP5-1173I20.1, NBPF1, RP11-618P13.1, PABPC5, RP11-295P9.13, DTWD1, ACYP2, YAP1, OVCH2,
BMS1P3, VDAC1P8, ZNF433, OR2A20P, AF011889.5, AC009120.3, RP11-419C5.2, ANOS2P, RP11-496H1.1, TAS2R12P, AC002429.5, PDPR, ZNF816-ZNF321P, KIZ, SHISA6, ZNF23, NFATC3, OR5E1P, RP13-33H18.1, YTHDF3, SETMAR, EIF2AK3, ZNF808, AC016582.2, HMGN2P35,
OR2C3, PFN1P4, RP11-697N18.3, UBE2L4, GHRL, AC068279.3, ZNF596, ZNF211, PLGLB1, ZNF337, HCAR3, ZNF699, MOSMO, CTC-295J13.3, ZNF550, CSNK1A1P1, NUDT3, ARSLP1, RP1-283E3.4, RP11-43F13.1, PFN1P8, CTD-2666L21.1, MTERF1, RP11-1223D19.2, RP1-302G2.5,
ZNF512, FBXL13, CEP164P1, CCDC146, TMF1, CCDC192, GPR79P, PARGP1, RFPL1, HSFY2, GANC, RP11-353N4.5, SPDYE1, OR52H2P, RP11-848G14.2, TSSK1B, RP11-236F9.2, RP11-795F19.5, RP11-303G3.6, PARP4P3, RP11-98L12.2, RP11-495P10.10, AC131097.4, AC027682.1, SEPTIN7P6,
RPL23AP34, SEC22B, BBOF1, IFNWP19, RP11-506K19.1, CYP4F29P, RP11-255H23.2, RP11-184J23.2, GLUD1P2, POLR1HASP, IQCH, MRPL35P3, RBFOX1, RP11-382B18.5, AC092835.2, ERMAP, CC2D2B, ENPP7P1, AC007272.3, BMS1P4, DEFB109B, OR7E13P, SUGT1P3, R3HDM2, SUGT1,
AC005779.2, RP11-574E24.3, PPP1R2P1, FAM238A, CTXN2, SPDYE15, RP3-465N24.5, NBPF5P, RP11-403P17.5, OR7E12P, FAM161B, LGALS9DP, FGF10, ORAI3, RP11-756A22.7, RP11-403I13.9, SIGLEC22P, ANTXRLP1, NKAPP1, RP11-402G3.5, GOLGA8M, AC130709.1, SPDYE5, PGBD4P3, RP1-37E16.12,
RP4-777O23.3, RPSAP41, RP11-402G3.3, RP11-505K9.4, CTD-2313N18.7, SRD5A2, RP11-458D21.5, KCTD16, RAB40A, TAOK1, CACNB2, RP11-274B21.13, TRGV2, RP11-1280N14.3, CCDC150P1, ZNF322, RPL23AP11, TRBV27, RP4-614O4.11, HEATR4, PRSS51, KCTD21, RP11-472I20.5, CHRNB2, TRIOBP,
IDSP1, RP11-508N22.9, OR5BK1P, PIK3R6, DEFB109D, TULP4, TEX12, RP11-81A22.5, CTTNBP2NL, CTD-2285G11.1, TEX21P, RP11-885B4.2, PKD1L3, SPTLC1P1, HCG27, RP11-404P21.9, PFN1P3, DEFB109A, RP11-407P15.1, RNASE4, RP11-231C14.6, RP11-1223D19.1, TIRAP, MIPEPP3, IFT70B,
SPDYE18, HMGN2P28, AC023908.1, RP11-369J21.13, SSPN, MLYCD, BMS1P21, RP11-266K4.1, RP11-77K12.5, OR2A1, RP11-252A24.2, RP11-586K12.13, ZBTB32, MISFA, RP11-84A14.6, AMY1B, UBE2L2, CH17-478G19.2, XX-FW81066F1.2, RP5-937E21.8, TRGV1, RP11-1221G12.2, H3P4, RP11-123K3.4, TAB3,
SLC30A5, AKTIP, AP002884.2, RP11-12A20.11, VPS11, HCG22, RP11-301M17.1, RRN3P2, FAM187B2P, ZDHHC4, ATE1OSP, PABPC1P4, LMLN, RP11-474N8.9, RAB28P5, AC018804.6, MS4A15, ZC3H12B, CTD-2207L17.1, INHCAP, RPS4XP16, RP11-529I21.2, RPS3AP34, KCTD14, ADH1A,
AC090774.2, PFN1P6, RP11-727A23.8, PPP1R2, AL365273.1, ZNF253, RNASE3, RP11-403I13.4, FBXW8, RP11-55J15.2, ZNF671, ZNF705A, EIF4ENIF1, CTXND1, ZBED5, IFITM4P, RP13-461N9.2, OR5AH1P, HLA-J, RP11-343C2.9, RP11-611L7.2, GLUD1P3, RP11-113D6.10, RP11-844P9.2, TAF1

Transcription factor: ZNF415 (zinc finger protein 415)
